Organism: Homo sapiens
Source: ChEA3 tissue library, upper GI
Content: genes co-expressed with the factor in samples of this tissue

Co-expressed genes (300):
RP11-524C21.1, RP3-419C19.2, RP11-263K19.8, DPPA3, MTCO2P20, RPL5P2, AC015922.5, AL590762.7, EIF3KP2, RP11-685B14.3, ADORA3, LRRTM3, CCL8, RP11-8L18.2, ICAM4, PSMD10P2, HNRNPA1P14, PCDHB5, PA2G4P2, C1GALT1C1L, MTND5P1, PRSS35, AC006116.20, RP11-170N16.2, RPL36AP43,
AC073900.4, CORT, CENPS-CORT, CIR1P1, CARD9, GAPT, CTC-559E9.13, RP11-64K7.1, APOC4, GRM5, USH2A, RP3-522P13.2, ABC13-48559800H2.1, ZNF708, SPATA3, ARHGAP33, RP11-463H24.1, RP11-561B11.2, CENPU, BRICD5, DYRK4, TMEM131L, IMPG2, SH2D1B, TMC1,
SHLD2P1, CCNG1, ASTE1, TRIM61, CEP76, DPY19L2P3, HS2ST1, AC019181.3, PTH1R, DISP3, MLC1, SLC25A31, ACTR5, RP11-109L13.1, RP11-569A2.2, TASL, AC104076.2, MSANTD1, SAC3D1, AC133965.1, TYRO3, RPL7AP10, OR7E101P, SLC18A2, CTD-2583A14.11,
CTC-512J14.5, SFTPD, CH17-270A2.2, TIGD2, SLC9C2, G6PC2, ZHX2, OR8B5P, CNP, PRPF3, RP11-497H16.8, ZDHHC23, GCNT2, GSDMC, HPS4, ZNF486, ERG28, EZH2, SLC60A2, PEX2, TET1, RPSAP26, KLF2P1, RPL21P135, TMPRSS5,
RP5-988G15.1, ASAH2, H3-5, RP11-147I3.1, MTCP1, PHC1, CNBD2, RP11-474G23.1, PANK1, ID1, SPC24, RPL21P2, HSFY1, PRR22, GNRH1, REXO4, AC074141.3, RPSAP15, SFR1, RRP7BP, LHX9, PLA2G2C, MTA3, SLC9A9, SCAPER,
CD300LD, GPR4, RP11-163E9.1, TSHZ2, FANCG, RP11-771F20.1, CCDC34, NEMP2, TMEM78, ZNF827, DTWD2, VASH1, RP11-346D6.4, NDUFA7, MBL1P, NAXD, LRP5L, BEND6, CPSF2, ZKSCAN2, ZNF648, CCDC121, TBC1D26, C3orf18, GSTM5,
ZNF420, RP11-552F3.12, ANO4, CABLES2, LRRC56, TINF2, SPDYE8, ATAD2, SBDSP1, SYN3, RPL8P2, FGD5, GBA1LP, HSPB1P2, SDC2, ZNF214, ZBTB21, SDR42E2, SIRAL1, CRYAB, VSX1, NFIX, NPIPB6, RP11-524O24.2, TPK1,
ERFE, FZD8, CPM, STIL, PAG1, GAMT, HNRNPH3, GRHPR, PDE7A, HAUS7, FUT1, BOLL, HYLS1, ZNF454, RP11-235E17.2, MRPL16, FUNDC1, TTC4, UGT8, RFC1, NAGPA, TMEM204, C1GALT1, SKA1, ALDH4A1,
CDR2, IDH3B, NOTO, SUMO4, TSPYL5, RAD51B, ELOVL7, ANKRD13A, DPM2, RP11-831H9.11, MED7, RIPOR1, SHANK1, YKT6, H2BW2, CACNA1F, SLCO4C1, CLSPN, NFU1, PRKCA, ZCWPW1, BRME1, RP11-791G16.2, RSPO3, NAALAD2,
PNPLA5, CNEP1R1, CTD-2666L21.1, UQCRH, ATP6V1C2, PNLIPP1, RAB33A, H3-3B, CLCN5, SDAD1P1, MMP24, NANOGNB, COLGALT2, PI4K2B, CDCA3, UBTD2, TLL1, RP11-364L4.1, ZNF711, ZC3H6, PABIR2, JADE3, LSM2, SYNJ1, AC009413.2,
TFEB, TSGA13, KRTCAP3, IKBKG, PRG4, ZFHX4, RPSAP61, NRIP1, HSD17B8, RP11-574M7.1, PTPN12, SNAI1, CASP16P, CDT1, SMIM31, STAMBP, ST3GAL2, ZFAND1, LCN15, RNF2, ZNF184, RP11-526D8.11, ZNF33B, TIFA, RP11-744K17.8,
OR7E47P, RAB11B, HELLS, PLPPR2, DCAF16, METTL26, PFN1P6, FKBP7, GABPB1, MYO18A, RP11-340I6.4, GPN2, ATAT1, BBS2, FBN3, PTOV1, NBDY, RP11-478C6.2, RPL31P49, DHRS7, SOAT1, RRN3, SCGB2B2, CNOT9, C16orf95

Transcription factor: ZNF561 (zinc finger protein 561)
